Organism: Homo sapiens
Source: miEAA, miRWalk GO mature

microRNAs (14):
- hsa-miR-24-3p
- hsa-miR-155-5p
- hsa-miR-30c-5p
- hsa-miR-221-3p
- hsa-let-7b-5p
- hsa-miR-744-5p
- hsa-miR-633
- hsa-miR-124-3p
- hsa-miR-7-5p
- hsa-miR-34a-5p
- hsa-miR-1-3p
- hsa-miR-21-5p
- hsa-miR-424-5p
- hsa-miR-590-3p

microRNA set: GO0032801 receptor catabolic process
